microRNA set: circRNA UBAP2
Species: Homo sapiens
Database: miEAA, NPInter mature

microRNAs (1):
hsa-miR-143-3p
